oxidative RNA demethylation
Macaca mulatta, Gene Ontology annotations

The removal of the methyl group from one or more nucleotides within an RNA molecule involving oxidation (i.e. electron loss) of one or more atoms.

Identifier: GO:0035513
Parent terms: is a RNA modification; is a oxidative demethylation
Aspect: biological process
Evidence codes: IBA biological aspect of ancestor; IEA electronic annotation

Genes annotated directly (3):
- ALKBH1 (alkB homolog 1, histone H2A dioxygenase): involved in, IBA; IEA
- JMJD6 (jumonji domain containing 6, arginine demethylase and lysine hydroxylase): involved in, IEA
- ALKBH7 (alkB homolog 7): involved in, IEA
